# ETV4 (ETS variant transcription factor 4)

Organism: Homo sapiens
Source: ChEA3, ARCHS4 co-expression library
Content: the 300 genes whose expression follows the factor's most closely across public RNA-seq samples

Co-expressed genes (300):
TMED10P2, GAPDHP15, TMED10P1, GAPDHP39, GAPDHP67, GAPDHP36, GAPDHP40, GRPEL2P2, GAPDHP28, GAPDHP73, GAPDHP2, EIF2S2, PROS2P, GAPDHP75, GAPDHP71, POLR2C, GAPDHP61, GAPDHP69, GAPDHP45, TAS2R63P, TAS2R19, AHSG, BPIFB2, PIH1D1, AHCY,
MRM1, DUSP9, GAPDHP21, YARS2, GAPDHP52, RNF26, GPC3, ELAVL1, ITIH2, MATN3, UBE2K, CLYBL, GAPDHP64, HMGA1, GAPDHP44, FGFR4, SLC35E4, NSMCE2, OTUD6B, KPTN, ZNF491, SPRY4, SP5, SEMA4G, NOTUM,
GAPDHP33, GAPDHP42, SERPIND1, SEPHS1, PYCR1, HSPD1, TMEM161BP1, ERAL1, GAPDHP62, GAPDHP1, GAPDHP63, SUV39H1, SPRY2, GAPDHP65, TRIM71, GAPDHP24, PSMD11, RCC2, PAICS, PCSK9, VRTN, ASGR2, SLC67A2, GAPDHP38, TEAD4,
PNO1, IGF2BP1, APOB, EIF4G2, F2, TF, CCT4, POU5F1, STX6, PHC1, LGALS3, CYP2S1, RAB17, SNRPB, MRPL19, ASGR1, DHRS2, ZNF71, ITIH3, ADAT2, MST1P2, SLC39A14, POFUT3, TUBG1, CCT3,
SAE1, PDIA6, IPO4, CDCA5, MYBL2, RBPMS2, EIF3C, ACTR1B, FRAS1, AMBP, NUDT13, TENT5B, SERPINF2, ZSCAN10, IGF2, L1TD1, PDIA4, PHB1, GRPEL2, QPRT, VARS1, AGT, COL27A1, RPN2, TRIM28,
RAB7A, PRMT1, CCT6A, AJUBA, SNX5, DGKK, GPN2, GAPDH, ATIC, DNMT3B, SLC17A9, CSE1L, TEAD2, RPSA, HADHA, CBX2, SERPINA11, HLF, CCT7, EPHB4, PEX12, SLCO4A1, ETV5, GAPDHP59, GAPDHP46,
MSH2, FOXM1, CDC20, NT5DC2, TPX2, IGF2BP2, HHLA1, PLK1, PRMT5, UNG, CRIPTO, LRP5, NPM1, ACAT2, MCM3, LMNB2, SLC26A6, MRPL11, CCDC86, LAPTM4B, TMED10, IGF2BP3, KIFC1, NIPSNAP1, C13orf42,
PSMB1, PRDX1, PGAM1, TUBB, CKS1B, NACC1, FNTB, IDH1, GLDC, SERPINA5, ACSL3, IGFBP1, PSMB5, GAPDHP58, NPM3, RRBP1, FKBP10, POLR3G, SLC5A6, BUB1B, LRRK1, ADRM1, LIN28A, PPCDC, NOB1,
S100A6, XRCC5, BAG6, SSRP1, PLOD1, SLC16A1, UBFD1, GPKOW, AK4, PODXL, PHB2, DHCR7, RAB34, SMLR1, SLC7A3, APOM, CLDN6, NCAPD2, NOMO2, SALL2, TRIM39, CDC6, HNRNPAB, PHGDH, ENO1,
A2M, GPT2, ILF2, FEN1, SMYD5, LZTS1, CAD, IMPDH2, VN1R87P, PPM1G, BCL2L12, EIF6, CDC25A, AURKB, CCT5, HSP90AB1, USP44, SLC25A13, ABHD12B, RAN, KIF2C, PCYT2, ALKBH1, NME2, SOAT2,
PROS1, EPHA2, TMEM97, IPO5, RANBP1, AXIN2, SLC1A5, HMGA2, TRAP1, CCT2, SPAG5, MRPL12, SEMA6A, PROC, FDPS, RPL8, SHMT2, DQX1, ZFP42, FZD7, APOH, APEX1, SINHCAF, ACLY, JPT2,
PSAT1, PRELID1, SLC6A8, PLOD3, VTI1A, CHAF1A, IGSF1, NANOG, TM9SF4, ARFGAP1, RRP9, NONO, TERF1, PSMD2, NME1, F5, FOXA3, POLD2, CCNA2, TRAF7, E2F1, MRPL37, MCM7, HJURP, FREM1
